microRNA set: chr6 30165918 30169737
Species: Mus musculus
Database: miEAA, miRBase Cluster precursor

microRNAs (3):
mmu-mir-96, mmu-mir-183, mmu-mir-182
